Phenotype: decreased LTR-derived RNA level
Species: Schizosaccharomyces pombe
Database: PomBase single-locus phenotype annotations
Description: A cell phenotype observed in the vegetative growth phase of the life cycle in which the amount of any RNA transcribed from long terminal repeat elements (LTRs) measured in a cell is lower than normal.
Identifier: FYPO:0008248
Parent terms: is a decreased RNA level during vegetative growth

Genes whose perturbation gives this phenotype (4):
- ash2 (Set1C complex and Lid2 complex subunit Ash2-trithorax family): ash2delta (deletion, quantitative PCR) PMID:25356590
- sdc1 (Set1C complex and Lid2 complex subunit, Dpy-30 domain Sdc1): sdc1delta (deletion, quantitative PCR) PMID:25356590
- set1 (histone H3-K4 methyltransferase Set1): set1-RRM1delta (fusion_or_chimera, Knockdown, quantitative PCR) PMID:25356590; set1-F (fusion_or_chimera, Not assayed or wild type, quantitative PCR) PMID:25356590; set1-nSETdelta (fusion_or_chimera, Knockdown, quantitative PCR) PMID:25356590
- shg1 (Set1C complex subunit Shg1): shg1delta (deletion, quantitative PCR) PMID:25356590
